# ZNF281 (zinc finger protein 281)

Organism: Homo sapiens
Source: ChEA3 tissue library, lung
Content: genes co-expressed with the factor in samples of this tissue

Co-expressed genes (300):
FAM169A, HEATR1, AHCTF1, NUP98, MAP2K4, UGDH, LPGAT1, YME1L1, EGLN1, DARS2, PRPF40A, FANCM, TOPORS, IDE, MAPK6, INTS7, DDX21, ASPM, TNPO1, TCP11L1, ZNF146, MYO1E, CARNMT1, UBE2G1, URB2,
IGF2BP1, SPRTN, XRCC5, PPP4R2, IARS2, BLTP3B, NQO1, RLIM, HPS3, LGR4, ATP2B1, EPRS1, HSPA9, GSR, RBM12, KLHL11, HAUS6, XRN2, PHKA1, CCT2, ARHGAP11A, PPP2R5E, SOCS6, TSR1, KDM5B,
HSPA4, PDZD8, NCOA3, CHD1, SFXN1, SLC35B4, VCP, DDX50, KIF11, MTREX, RP5-862P8.2, FBXO30, TCP1, MINPP1, DHX9, HAVCR1, ACLY, PPP2R2A, IPO7, SMG8, LARP4, JADE3, DNA2, ACBD5, CENPF,
RP11-501C14.7, EFL1, MID1, MRPS35, NETO2, AP4E1, EBLN2, RBM27, ZNF507, URI1, SLC4A7, MASTL, SMC4, MIS18BP1, TXLNG, ZNF286A, RABEP1, KPNA2, MSH3, NUP88, PLAA, GPAT3, INTS2, TASOR2, ENTPD7,
MSH6, AMIGO2, SLC39A10, NIPA2, CCDC43, YOD1, NAA15, INTS8, SMARCA1, SLC39A14, CEBPZ, ASB7, NKRF, NLN, RRP1B, RSPO3, LIN9, GEMIN5, ADNP2, CEP55, KIF20B, ZBTB5, AAGAB, RPS6KC1, STT3B,
HSPA8, WDCP, KCMF1, ECT2, ANKRD26, SIRT1, KIF23, KIAA0753, NRG1, OSGIN2, POLR2B, TRIM16, RP11-438J1.1, ERCC6L, CHML, FRG1CP, KIF14, CCT4, FASTKD5, NUP133, TBX20, WASHC5, AKR1C3, TBX18, HSPD1,
LDHB, CYB5B, DHX32, FH, RFWD3, CDCA2, KIF5B, SELENOI, GABRA5, PLEKHA8, SF3B3, BBX, RNF111, TPR, SBNO1, SMC3, PDLIM5, SOCS4, VDAC1, HNRNPC, AC090094.1, AEN, SLC7A11, UBA2, USP9X,
SEPTIN14P12, PDE4D, AKR1B10, SPTY2D1, DTL, LRP6, CAMSAP2, LTN1, NUAK2, PGD, KLHL15, PPP1CC, CDC73, C1QBP, PIGCP1, SPDL1, UTP20, RLF, GFM2, SRXN1, ATP11C, MAK16, ALDH1A1, RAB10, SRPK2,
TFB2M, COPB1, NEDD1, TOP2A, AKAP10, FKBP4, HASPIN, PALB2, COG2, RTTN, EIF3A, IBTK, CLTC, DENR, CNOT1, USP32, ZBTB11, CKAP5, MCMBP, RAD50, IMMT, SLC38A1, TMPO, GABRB3, MED1,
NUFIP2, DCBLD2, NDC1, SASS6, LBR, ACSL3, DHX34, INVS, NRIP1, AL109923.1, E2F6, DDX46, TFAM, CH17-296N19.1, PGK1, CAPRIN1, AGFG1, SMNDC1, DBF4, TICRR, FAM199X, THUMPD3, EFTUD2, DPY19L1, ARHGAP12,
NEIL3, CNTN1, CANX, NUP153, GALNT1, SMC2, SLC30A1, GBE1, KIF18A, SLC27A2, FUBP1, ZNF280A, EIF4A1, KPNA4, RIF1, GTF3C3, CHCHD3, AKR1C2, EIF2S3, XPO1, LDAH, DKK1, STIP1, PPP4R3A, NOC3L,
LRRC59, TCERG1, PDCD2, SRSF1, ASCC3, HLTF, GPI, ASPH, LRRC58, UTP25, SRPK1, DYNC1LI1, GLIS3, AFG2B, XPOT, ANAPC1, TXNRD1, ABCF2, DNAJC22, B4GALNT1, GOLGA4, PDCD11, DRG2, ATG16L1, NUP205
